Disease: primary autosomal recessive microcephaly 19
Species: Xenopus laevis
Database: Alliance of Genome Resources disease annotations
Description: A primary autosomal recessive microcephaly that has material basis in homozygous or compound heterozygous mutation in the COPB2 gene on chromosome 3q23.
Identifier: DOID:0070281
Synonyms: MCPH19
Parent terms: is a autosomal recessive primary microcephaly
Evidence codes: IEA electronic annotation

Associated genes (2):
- copb2.L (COPI coat complex subunit beta 2 L homeolog): implicated via orthology, IEA based on COPB2 (Hsa)
- copb2.S (COPI coat complex subunit beta 2 S homeolog): implicated via orthology, IEA based on COPB2 (Hsa)
